# increased protein phosphorylation during cellular response to heat

Organism: Schizosaccharomyces pombe
Source: PomBase single-locus phenotype annotations

A cellular process phenotype observed in the vegetative growth phase of the life cycle in which the phosphorylation of one or more specific proteins, or of specific protein sites, occurs to a greater extent than normal during a cellular response to heat.

Genes whose perturbation gives this phenotype (2):
- rnc1 (RNA-binding protein Rnc1): rnc1delta (deletion, Western blot assay) PMID:12931193
- wis1 (mitogen-activated protein kinase kinase Wis1): wis1-DD (amino_acid_mutation, Not assayed or wild type, Western blot assay) PMID:9614178

Identifier: FYPO:0002129
Synonyms: increased protein phosphorylation during cellular response to heat during vegetative growth
Parent terms: is a increased protein phosphorylation during vegetative growth
